Gene list: ChIP_TCF3_18347094
Species: Homo sapiens
Database: Harmonizome dataset ESCAPE Omics Signatures of Genes and Proteins for Stem Cells
Study: PMID:18347094
Set type: PubMedID
Association: gene-PubMedID associations by PubMedID of publication reporting gene signature
Measurement: association by data aggregation

Genes (2130):
AARS2, ABCC4, ABCD4, ABHD11, ABHD14A, ABHD17B, ABHD2, ABLIM1, ACAA1, ACBD4, ACCSL, ACKR3, ACKR4, ACOT1, ACP5, ACP6, ACP7, ACSL6, ACSS1, ACTC1, ACTN1, ACTN4, ACTR1A, ACTR3B, ACTRT2,
ACVR2A, ADAM17, ADAM19, ADAM1A, ADAM5, ADAMTS6, ADAP1, ADAT2, ADCY2, ADGRB2, ADGRE5, ADGRG5, ADGRG6, ADGRL1, ADH7, ADIPOR2, ADNP, ADPGK, ADRA2A, AEBP1, AEN, AFG1L, AGA, AGAP3, AGBL4,
AGER, AGFG2, AGO1, AGO2, AGPAT1, AGPAT2, AGTRAP, AHCY, AHDC1, AIFM3, AJM1, AKAP1, AKAP12, AKAP19, AKTIP, ALCAM, ALDH1L2, ALG13, ALMS1, ALPL, AMACR, AMD1, AMD1P2, AMOTL2, AMT,
ANK3, ANKLE2, ANKRD1, ANKRD10, ANKRD44, ANKRD52, ANKRD6, ANO6, ANP32A, ANXA5, ANXA6, AOC2, AOC3, AP1S1, AP3B2, AP3S1, APBA1, APH1A, APOA2, APOBEC1, APRT, AQP11, ARCN1, ARFGEF3, ARHGAP17,
ARHGAP21, ARHGAP24, ARHGAP28, ARHGAP33, ARHGAP45, ARHGAP8, ARID1A, ARID3B, ARID5B, ARK2N, ARL13B, ARL2, ARL5C, ARL6IP5, ARMC10, ARMCX1, ARMH1, ARNT, ARRDC5, ARSA, ASAH1, ASB1, ASB8, ASCL2, ASIC4,
ASNS, ASPM, ASTE1, ASTN1, ASXL1, ATCAY, ATF3, ATG10, ATG101, ATG12, ATL2, ATL3, ATOH8, ATOSB, ATP10D, ATP2B2, ATP6V0A1, ATP6V1A, ATP6V1C2, ATP6V1F, ATP8A1, ATRAID, ATXN1, ATXN2, ATXN7L2,
ATXN7L3, AUNIP, AURKA, AXIN2, B3GNT4, B3GNT7, B4GALT1, B4GALT6, BACH1, BAHCC1, BAIAP2, BANP, BARD1, BASP1, BAZ2B, BCAR3, BCAS2, BCAT1, BCAT2, BCL11A, BCL2L1, BCL2L11, BCL2L14, BCL6, BCL7C,
BCS1L, BDNF, BHLHE40, BICRA, BLOC1S3, BMAL1, BMERB1, BMF, BMI1, BMP4, BMP8A, BMPR1B, BPHL, BRCA1, BRDT, BRINP2, BRINP3, BRWD1, BTLA, BTN2A2, BUB1, C11orf65, C12orf57, C17orf67, C18orf32,
C1orf116, C1orf210, C1orf54, C1orf74, C1QTNF9, C20orf96, C22orf15, C2CD3, C3orf70, C5orf22, C9orf152, CA5A, CACHD1, CACNA2D1, CAD, CADM3, CALCA, CALM1, CALY, CAMK2B, CAMK2N1, CAMKV, CAPN15, CAPNS1, CAPRIN1,
CAPZB, CARD10, CARS1, CASP1, CASP3, CASQ2, CAST, CBFB, CBL, CBLN1, CBX1, CBX5, CBX7, CBY1, CC2D1B, CCDC102A, CCDC127, CCDC141, CCDC158, CCDC187, CCDC38, CCDC47, CCDC85A, CCDC88C, CCHCR1,
CCN1, CCN2, CCNB3, CCND2, CCND3, CCNI, CCNJL, CCR9, CCT8, CD200R1, CD24, CD2AP, CD300LD, CD38, CD4, CD47, CD63, CDC14A, CDC14B, CDC20, CDC42EP1, CDC42EP3, CDC42EP4, CDC42SE1, CDCA3,
CDCA7, CDH1, CDH13, CDH3, CDH6, CDIN1, CDK11B, CDK12, CDK19, CDK4, CDK5R2, CDKN1C, CDSN, CDX1, CDX2, CDX4, CDYL, CEBPA, CENPL, CENPM, CEP112, CEP120, CEPT1, CERKL, CFAP100,
CFAP206, CFAP299, CFAP95, CFP, CGA, CHCHD10, CHD2, CHD3, CHD7, CHEK2, CHMP5, CHPF, CHRNA5, CHST15, CHST2, CIB2, CIC, CIDEA, CIPC, CIRBP, CISD3, CKAP2L, CLCN2, CLCN5, CLDN14,
CLDN19, CLDN3, CLDN4, CLDN6, CLDN7, CLEC2D, CLIP3, CLTC, CLUH, CMAS, CMKLR2, CMSS1, CNGA1, CNGA3, CNGA4, CNN3, CNNM2, CNOT10, CNOT11, CNST, COL13A1, COL18A1, COL8A2, COMMD3, COMMD7,
COMP, COQ10A, COQ2, CORO2B, CORO6, CORT, COX20, COX5B, COX6B2, CPED1, CPSF4L, CPZ, CRB3, CREB3, CREBL2, CRELD1, CRIP2, CRIPTO, CRISPLD1, CRMP1, CROCC, CRTAC1, CRYGD, CRYZL1, CSMD1,
CSNK1A1, CSNK1E, CSPP1, CSRNP1, CSRNP3, CSRP1, CST3, CTDSP2, CTF1, CTIF, CUEDC2, CWF19L2, CXCL12, CXXC4, CXXC5, CYB5R1, CYB5R4, CYP39A1, CYP4F3, CYSLTR1, CYSRT1, DAB1, DAB2IP, DACH1, DACT1,
DACT2, DAG1, DAP, DARS2, DBF4, DCC, DCLK1, DCLRE1B, DCTN2, DCUN1D3, DDAH1, DDC, DDIAS, DDIT3, DDIT4, DDIT4L, DDX17, DDX20, DDX24, DDX42, DECR1, DECR2, DEDD, DEFB1, DENND2B,
DENND2C, DEPTOR, DET1, DGKB, DGKE, DHDH, DHRS3, DHX32, DHX38, DHX9, DIAPH3, DIDO1, DIP2B, DIS3, DKK1, DKK4, DLC1, DLGAP2, DLGAP3, DLK2, DLL1, DLL4, DLX6, DMC1, DMKN,
DMTN, DMXL1, DNAAF3, DNAH8, DNAJB6, DNAJC3, DNAJC6, DNMT3A, DNMT3B, DNTT, DOCK11, DOCK5, DPF3, DPM1, DPP6, DPPA2, DPPA3, DPPA4, DPPA5, DRAM2, DRAXIN, DRC8, DROSHA, DST, DUSP1,
DUSP12, DUSP16, DUSP4, DUSP6, DVL2, DYNLL1, DYRK3, DZIP1, E2F1, E2F6, EBF2, EBF3, ECHDC2, ECPAS, EDN1, EEF2K, EEIG1, EGLN2, EGLN3, EHF, EIF1, EIF2B4, EIF4A2, ELAVL2, ELF1,
ELK4, ELL2, ELMO1, ELOC, ELOVL6, EMB, EMC10, EMC6, EML4, EMX2, ENAH, ENO1, ENO4, ENOPH1, ENPP2, ENPP3, EOMES, EPB41, EPB41L3, EPC1, EPC2, EPHA1, EPHA2, EPHA3, EPHA4,
EPHB4, EPHX2, EPHX3, EPN2, EPOP, ERAS, ERBB4, ERMP1, ESRP1, ESRP2, ETFBKMT, ETV1, ETV4, ETV5, ETV6, EVA1B, EVC2, EVX1, EXT1, EYA1, EZH1, EZH2, F2RL1, FAAP20, FABP12,
FABP3, FAM107B, FAM110A, FAM110D, FAM120C, FAM135B, FAM168A, FAM174C, FAM185A, FAM3C, FAM53B, FAM91A1, FANCC, FANCG, FARP1, FBLIM1, FBXL13, FBXO15, FBXO27, FBXO36, FBXO40, FBXO5, FEM1B, FERRY3, FGD1,
FGD4, FGD5, FGF10, FGF20, FGF5, FGFBP1, FGFR1, FGFR2, FGGY, FHIP1B, FHIT, FIGNL1, FIP1L1, FKBP4, FKBP7, FLI1, FLNB, FLRT3, FMN1, FN1, FNBP1, FNDC11, FNDC7, FNDC9, FOLH1,
FOS, FOSL2, FOXA2, FOXB1, FOXD3, FOXD4, FOXE1, FOXH1, FOXN3, FOXO6, FOXP1, FRAT2, FRMD4B, FRMD6, FRRS1, FRYL, FRZB, FSCN1, FSTL1, FTL, FTSJ3, FUBP3, FUNDC1, FUT2, FUT8,
FUT9, FYRD1, FZD10, FZD2, FZD7, FZD8, G2E3, G6PC2, GABPB2, GABRB2, GABRP, GAD2, GADD45G, GALNT1, GAS1, GAS6, GATA6, GATC, GBP1, GBP5, GBX2, GCLM, GCNT2, GDF3, GDI2,
GEMIN7, GEN1, GFPT2, GGT1, GID8, GIGYF2, GIMAP4, GIP, GJA1, GJB3, GJB4, GJB5, GJC1, GLI1, GLRA2, GLRX2, GLUL, GNA13, GNA14, GNAI1, GNAT1, GNG13, GNG2, GPA33, GPATCH1,
GPC4, GPC6, GPD2, GPKOW, GPN1, GPR137, GPR150, GPR180, GPR19, GPR21, GPRC5A, GPRC5C, GPX4, GRAMD1A, GRAMD2B, GRAP2, GRHL2, GRHL3, GRIA2, GRIA3, GRIK4, GRK4, GRM4, GRM6, GRM8,
GRSF1, GSC, GSE1, GSTA4, GSX1, GSX2, GTF2B, GTF2E2, GTF2IRD2, GTF3A, GTPBP1, GZF1, H1-1, H1-2, H1-5, H2AC11, H2AC20, H2AC21, H2AC4, H2AX, H2BC15, H2BC17, H2BC21, H2BC3, H2BC6,
H2BC7, H3C1, H3C11, H3C2, H3C3, H4C1, H4C11, H4C12, H4C4, H6PD, HABP4, HACL2, HARBI1, HAS3, HASPIN, HAX1, HBS1L, HCK, HDAC1, HDAC7, HDGFL1, HDLBP, HECTD3, HECW1, HEG1,
HEMGN, HES1, HES3, HES5, HEXA, HEXB, HEXIM2, HGD, HHIP, HINFP, HIRIP3, HIVEP1, HIVEP2, HIVEP3, HK1, HK2, HLF, HMCES, HMCN1, HMG20B, HMGA2, HMGCR, HMGXB3, HMGXB4, HNRNPD,
HNRNPDL, HNRNPF, HNRNPH1, HNRNPLL, HNRNPU, HOATZ, HOPX, HORMAD2, HOXA10, HOXA11, HOXA3, HOXA5, HOXA7, HOXA9, HOXB1, HOXB13, HOXB2, HOXB3, HOXB4, HOXB6, HOXB7, HOXB8, HOXC11, HOXC12, HOXC4,
HOXC5, HOXC6, HOXC9, HOXD10, HOXD11, HOXD12, HOXD3, HOXD4, HOXD9, HS3ST3A1, HS6ST1, HS6ST2, HSCB, HSD17B10, HSD17B11, HSP90AA1, HSP90AB1, HSPA2, HSPB1, HSPB8, HTR1B, HVCN1, HYAL1, HYAL3, IAPP,
IARS2, ICMT, ID1, ID3, IER5L, IFFO2, IFIH1, IFITM1, IFITM2, IFITM3, IFITM5, IFNA4, IFT70A, IGF1, IGF2, IGF2BP1, IGF2BP2, IGF2BP3, IGFBP2, IGFBPL1, IKZF1, IL10, IL17RD, IL1A, IL1R1,
IL20RA, IL23A, IL23R, IL2RG, IL34, IL6ST, INAVA, INO80, INPP5D, INPPL1, INSM1, INVS, IQCK, IQGAP1, IQGAP3, IRAG2, IREB2, IRF2BPL, IRGM, IRS2, IRX2, IRX4, ISLR2, IST1, ITGA1,
ITGA9, ITGB3, ITGB6, ITGB8, ITK, ITPK1, ITPKA, JADE1, JADE2, JAG1, JAKMIP1, JAM2, JAM3, JARID2, JKAMP, JOSD1, JUN, KANK1, KAT2A, KAT7, KBTBD8, KCMF1, KCNG3, KCNH7, KCNJ5,
KCNK1, KCNMB2, KCTD2, KCTD3, KCTD8, KDM2B, KDM3A, KDM3B, KDM4C, KDM6B, KHDC3L, KHDRBS1, KICS2, KIF11, KIF18A, KIF20B, KIF21A, KIF3A, KIF5A, KIFC3, KIRREL2, KIRREL3, KIT, KLF12, KLF13,
KLF2, KLF8, KLF9, KLHDC10, KLHDC7A, KLHDC8B, KLHL2, KLHL21, KLHL26, KLHL32, KLHL34, KLHL5, KMO, KNCN, KPNB1, KRCC1, KRT12, KRT18, KRT23, KRT40, KRT8, KRT82, KRT9, KRTAP13-1, KRTAP3-3,
KRTDAP, L1TD1, L3HYPDH, L3MBTL2, LACTB2, LAMA1, LAMA5, LAMB1, LAMC2, LAMC3, LARP7, LATS2, LBX1, LBX2, LCOR, LDAF1, LDB1, LDHAL6B, LDHB, LEF1, LEFTY1, LEFTY2, LEKR1, LETM2, LETMD1,
LHX4, LIMA1, LIN28A, LIPH, LLGL1, LLGL2, LMBRD2, LMNA, LMO3, LMO4, LNX2, LOC100652824, LOC102723903, LONRF1, LONRF2, LPAR4, LPAR6, LPIN1, LPP, LRCH4, LRIF1, LRIG3, LRP1, LRPAP1, LRR1,
LRRC2, LRRC45, LRRC75B, LRRN2, LRRN4, LRRTM3, LTBP4, LURAP1L, LUZP1, LY6E, LY6G6D, LY6G6E, LYG1, LYRM1, LYSMD3, M1AP, M6PR, MACO1, MAD1L1, MAD2L2, MAFA, MAFB, MAGED2, MAGI1, MAK16,
MAML1, MAN1A1, MAP10, MAP3K8, MAP4K3, MAP4K4, MAP7, MAP7D1, MAP7D3, MAPK4, MAPKAP1, MARCKS, MAVS, MAX, MB21D2, MBD6, MBLAC2, MBTD1, MBTPS2, MCAM, MCC, MCF2, MCF2L, MCL1, MCM2,
MCTP2, MDFIC, MDK, MDM4, MECOM, MED12, MED19, MED29, MED7, MEF2C, MEF2D, MEGF9, MEIS1, MEOX2, MESD, MESP1, METTL15, MFGE8, MFSD12, MFSD6, MGAT3, MGAT4A, MGAT4C, MGAT5B, MGRN1,
MGST3, MICB, MID1, MIDN, MIMS1, MKKS, MKNK1, MKRN1, MLH3, MLLT10, MLLT11, MLLT3, MLLT6, MMP11, MNT, MNX1, MOAP1, MOB3B, MOB4, MOBP, MOCOS, MOG, MON2, MOSPD3, MPEG1,
MPP2, MREG, MRM1, MRM2, MRPL36, MRTFA, MS4A10, MSGN1, MSH6, MSX1, MSX2, MTA3, MTCL3, MTF1, MTHFD1L, MTHFR, MTMR11, MTNR1A, MTRF1L, MTSS1, MTUS1, MUC1, MXI1, MYBL2, MYBPH,
MYC, MYCN, MYD88, MYF5, MYH9, MYL7, MYO3B, MYPOP, MZF1, N4BP2, NAA50, NAA80, NAB2, NACC2, NALF2, NANOG, NANOS3, NAP1L1, NASP, NAV1, NAV2, NBR1, NCAM1, NCAPG2, NCBP3,
NCK2, NCOA5, NCOR2, NDC1, NDRG4, NDST1, NDUFB4, NDUFS6, NECTIN2, NEDD9, NEFL, NEK2, NEK5, NES, NEUROD1, NEUROG1, NEUROG2, NFATC3, NFE2L2, NFIB, NFKBIA, NHERF1, NHLH2, NHSL1, NHSL3,
NIBAN1, NID2, NIN, NINJ2, NIPAL1, NKAIN3, NKAIN4, NKIRAS2, NKX1-2, NKX2-2, NKX2-8, NKX3-2, NKX6-1, NLGN3, NLRC4, NLRP9, NME4, NODAL, NOG, NOL9, NOLC1, NOP14, NOS1, NOTCH1, NOTCH4,
NPR3, NPTX2, NPY, NQO2, NR0B1, NR2E1, NR2F1, NR2F2, NR4A1, NR4A2, NR4A3, NR6A1, NRARP, NREP, NRF1, NRIP1, NRSN1, NRXN2, NSD3, NSG2, NSMAF, NSUN4, NT5DC3, NT5E, NTN1,
NUAK1, NUCKS1, NUDT1, NUDT19, NUDT3, NUFIP2, NUP153, NUP210, NXNL2, NXPH3, OAS2, OCIAD2, OCRL, ODR4, OGA, OGT, OLFML2A, OLIG2, OLR1, ONECUT1, OPN1SW, OR2L2, OR52M1, OR6X1, ORMDL3,
OSBPL11, OSBPL1A, OSBPL3, OSBPL6, OSM, OSR2, OSTF1, OTOP1, OTOP3, OTP, OTUD5, OTUD7A, OTUD7B, OTX1, OTX2, P2RY12, P2RY2, P4HA3, PABPC1, PAFAH1B3, PAFAH2, PAG1, PALM2AKAP2, PAN2, PANK4,
PARP1, PATJ, PATZ1, PAX2, PAX6, PAX7, PAX9, PBLD, PCBP4, PCCB, PCDH8, PCDHB1, PCDHGA11, PCDHGA9, PCDHGB3, PCDHGB5, PCDHGC3, PCDHGC4, PCDHGC5, PCGF1, PCNX2, PCNX4, PCOLCE2, PCYOX1L, PCYT1B,
PDCD7, PDCL2, PDE1A, PDE4DIP, PDE7A, PDE8A, PDE8B, PDGFA, PDGFC, PDGFRB, PDGFRL, PDHA2, PDHB, PDK1, PDK4, PDLIM1, PDPK1, PDPN, PDYN, PECAM1, PEF1, PEG10, PELP1, PEX11A, PEX13,
PEX14, PEX3, PFKP, PGA5, PGAP6, PGGHG, PGM3, PHACTR1, PHACTR3, PHC1, PHF12, PHF13, PHF23, PHIP, PHLDB2, PHPT1, PHTF2, PIGA, PIGG, PIK3C2A, PIK3CB, PIK3CD, PIM1, PIP4K2A, PIP5K1A,
PIPOX, PITPNC1, PITX2, PKD2, PKIA, PKM, PKMYT1, PKN2, PKNOX1, PLA2G1B, PLA2G2A, PLA2G5, PLAC1, PLBD1, PLCG2, PLEKHA1, PLEKHA3, PLEKHA7, PLEKHG2, PLEKHG3, PLIN2, PLIN3, PLK3, PLLP, PLPP3,
PLPP4, PLSCR1, PLTP, PLXNA2, PMP2, PNPLA3, PODXL, POFUT3, POLR1D, POLR2H, POP5, PORCN, POU2F1, POU2F3, POU5F1, POU6F1, PPDPF, PPHLN1, PPIP5K1, PPME1, PPP1CB, PPP1R15B, PPP1R16A, PPP1R9A, PPP2R2B,
PPP2R5E, PPP6R3, PPT1, PPT2, PRAP1, PRCC, PRCP, PRDM14, PRDM6, PRG1, PRIM2, PRIMPOL, PRKAB2, PRKACB, PRKAR2A, PRKCA, PRKN, PRMT8, PROCA1, PROS1, PROX1, PRR11, PRR13, PRR15L, PRRC1,
PRRC2B, PRRG4, PRRT1, PRSS16, PRSS30P, PRSS50, PRTG, PRX, PSD3, PSMB4, PSMB7, PSMD5, PTCH1, PTGFRN, PTGS1, PTK7, PTMA, PTP4A2, PTPN12, PTPN13, PTPN2, PTPN4, PTPN6, PTPRD, PTPRT,
PTPRZ1, PURA, PUS10, PYCR1, RAB11FIP2, RAB11FIP5, RAB30, RAB34, RAB38, RAB4A, RAB4B, RABGAP1L, RAD51AP1, RADIL, RAF1, RAI14, RALGPS2, RANBP10, RAP1B, RAPGEF3, RAPGEF5, RARG, RASAL2, RASL11B, RASSF3,
RAX, RBBP4, RBBP5, RBBP7, RBFOX2, RBM12B, RBM14, RBM4, RBPJ, RCAN2, RCAN3, RCC1L, RCC2, RCN1, RDX, REEP3, REG3G, RELL1, REP15, RERG, REST, RFC5, RFFL, RFX3, RFX4,
RGMA, RGMB, RGS12, RHD, RHEB, RHEBL1, RHOA, RHOBTB2, RHOF, RHOU, RHPN2, RIC8B, RIF1, RIGI, RIMOC1, RLF, RLIM, RMND5B, RNF135, RNF139, RNF144B, RNF182, RNF208, RNF220, RNF224,
RNF32, RNF44, RNF5, RNMT, ROBO1, ROR1, RPAP1, RPE, RPF2, RPIA, RPL23A, RPL3, RPRM, RPS19, RPS23, RPS26, RPS29, RPS6KA3, RPS6KA4, RPTOR, RRAGD, RREB1, RTN4, RTP4, RUNX1,
RUSC2, RXRG, RYBP, S100A10, S100A11, S1PR2, S1PR3, SAA3P, SAA4, SALL3, SALL4, SAMM50, SAMTOR, SARS1, SASH1, SATB1, SAXO6, SBK1, SCAMP1, SCD5, SCFD2, SCGB3A1, SCGN, SCHIP1, SCN1A,
SCN2B, SCN3A, SCOC, SCTR, SDC4, SDHA, SDHAF4, SDHB, SEC16A, SEC24A, SEC61G, SEL1L3, SELENOH, SELENOT, SELENOV, SEMA4B, SEMA5B, SEMA6C, SEPHS2, SEPSECS, SERPINB1, SERPINC1, SERPINH1, SESN3, SET,
SEZ6, SF3B1, SFRP1, SFXN1, SGF29, SGK1, SGMS1, SGPP2, SH2B1, SH3BP4, SH3KBP1, SH3RF3, SH3TC1, SHC3, SHC4, SHCBP1L, SHF, SHH, SHISA3, SHLD2, SHROOM3, SIGLEC8, SINHCAF, SIPA1L1, SIRPA,
SIX4, SKA2, SKAP2, SKIDA1, SKIL, SLC12A6, SLC12A8, SLC15A1, SLC15A4, SLC16A12, SLC16A6, SLC16A9, SLC17A9, SLC19A3, SLC1A3, SLC1A5, SLC22A23, SLC22A7, SLC23A2, SLC25A12, SLC25A14, SLC25A21, SLC25A23, SLC25A27, SLC25A28,
SLC25A36, SLC25A40, SLC25A53, SLC26A5, SLC27A2, SLC29A1, SLC2A1, SLC2A12, SLC2A3, SLC30A2, SLC34A3, SLC35B4, SLC35F2, SLC37A1, SLC38A4, SLC39A14, SLC39A8, SLC3A2, SLC43A1, SLC43A2, SLC44A3, SLC45A3, SLC45A4, SLC46A3, SLC4A11,
SLC4A3, SLC52A3, SLC5A1, SLC5A11, SLC5A6, SLC67A1, SLC6A15, SLC6A20, SLC6A7, SLC6A9, SLC7A3, SLC7A7, SLC7A9, SLC9A2, SLC9A8, SLC9A9, SLCO2A1, SLCO5A1, SLPI, SLX4IP, SMAD3, SMAD7, SMAP2, SMARCA2, SMARCAL1,
SMARCD1, SMARCD2, SMC6, SMCR8, SMG1, SMG5, SMG7, SMIM12, SMPD4, SMS, SMYD2, SNAI1, SNAI3, SNAPC3, SNPH, SNRPN, SNURF, SNX1, SNX10, SNX13, SNX15, SNX16, SNX17, SNX24, SNX5,
SOAT1, SOBP, SOCS2, SOCS3, SORBS1, SOS1, SOX11, SOX12, SOX2, SOX30, SOX6, SP1, SP3, SP8, SP9, SPACA5, SPAG9, SPARC, SPARCL1, SPATS1, SPC24, SPECC1L, SPIC, SPIN1, SPIRE1,
SPIRE2, SPMIP3, SPP1, SPPL3, SPRED1, SPRED2, SPRY1, SPRY2, SPRY4, SPSB2, SPTBN1, SPTLC2, SPTLC3, SRC, SRCIN1, SRGAP3, SRMS, SRRM1, SRRM4, SRSF3, SSBP3, SSPOP, ST6GAL1, ST8SIA1, STAC2,
STAT1, STAT4, STK35, STK38L, STK39, STK40, STMN1, STMN2, STMN3, STRA6, STYXL2, SUDS3, SUFU, SULF1, SULF2, SUN2, SUPV3L1, SUSD4, SUSD6, SWT1, SYNCRIP, SYNDIG1, SYNGR1, SYNM, SYPL1,
SYPL2, SYVN1, TAF1, TAF4, TAF8, TAGLN3, TAL1, TAL2, TAS1R1, TAT, TAX1BP3, TBC1D1, TBC1D13, TBC1D15, TBC1D25, TBC1D9, TBL1X, TBL1XR1, TBX18, TBX20, TBX3, TBX4, TCAF1, TCAM1P, TCAP,
TCEA1, TCEA3, TCEAL8, TCEANC2, TCERG1, TCF15, TCF3, TCF4, TCF7, TCF7L2, TCIM, TCL1A, TDH, TDRD3, TEC, TECTA, TEFM, TENM4, TEX14, TEX264, TEX36, TFAP2A, TFAP2C, TFCP2L1, TFDP1,
TFE3, TFPI, TFRC, TGDS, TGFBI, TGFBR3, TGIF1, TGIF2, TGM2, TGM3, THAP12, THAP2, THBS2, THOC1, THOC6, THSD4, THTPA, THUMPD3, TICAM2, TICRR, TIGD2, TIGD4, TIMD4, TIMP4, TIPARP,
TKTL2, TLE1, TLE3, TLL2, TLNRD1, TLX1, TM2D2, TM9SF3, TMBIM1, TMC5, TMC6, TMC8, TMEFF1, TMEM106A, TMEM108, TMEM125, TMEM140, TMEM145, TMEM154, TMEM198, TMEM202, TMEM218, TMEM232, TMEM51, TMEM52B,
TMEM53, TMEM59, TMEM60, TMEM63A, TMEM67, TMEM74, TMEM79, TMEM87B, TMEM9, TMOD3, TMSB10, TMSB4X, TMTC3, TMUB1, TMX4, TNFAIP3, TNFAIP6, TNFRSF12A, TNFRSF19, TNFRSF1B, TNIP1, TNK2, TNN, TNRC18, TNRC6B,
TNRC6C, TNS3, TOB2, TOMM40L, TOP3A, TP53, TP53BP1, TP53INP2, TPBG, TPD52, TPK1, TPM3, TPM4, TPRA1, TRAF4, TRAPPC3, TRAPPC6A, TRAPPC9, TRERF1, TRH, TRIAP1, TRIB2, TRIB3, TRIL, TRIM16,
TRIM2, TRIM25, TRIM28, TRIM36, TRIM62, TRIM66, TRIM71, TRIM8, TRIP12, TRIT1, TRMT1L, TRMT9B, TRPM1, TRPS1, TSHZ2, TSKU, TSLIG1, TSLIG3A, TSNAXIP1, TSPAN15, TSPAN9, TTC24, TTC39B, TTC7A, TTC9B,
TTF1, TTN, TTYH1, TUBA1A, TUBB2B, TUBG2, TVP23B, TWSG1, TXLNG, TXNL4B, TYRO3, UACA, UBA3, UBALD2, UBAP2, UBB, UBE2K, UBE2V2, UBE4A, UBL3, UBR5, UBR7, UBTF, UBXN10, UCHL1,
UCK2, UCMA, UFM1, UGGT2, UHRF1, UHRF2, UNC13B, UNC13D, UNC5B, UNC5CL, UNCX, UPK1B, UPP1, UPRT, UQCR10, URGCP, URM1, USB1, USP1, USP28, USP3, USP44, USP48, USP5, USP9X,
UTF1, UTP18, UTP25, UTRN, UTS2R, VANGL1, VAPA, VAV3, VCAN, VEGFC, VIM, VPREB3, VPS11, VPS54, VRTN, VTA1, WASF1, WASF3, WASHC4, WDR11, WDR37, WDR47, WDR5, WDR82, WEE1,
WLS, WNT11, WNT3, WNT8A, WRAP53, WSB2, WWTR1, XIRP2, XKR4, XKR9, XRN2, YBX1, YIPF5, YPEL2, YWHAG, YWHAQ, YWHAZ, YY1, ZBED3, ZBTB1, ZBTB16, ZBTB33, ZBTB34, ZBTB45, ZBTB7A,
ZBTB7B, ZBTB8A, ZC3H11A, ZC3HAV1, ZCCHC13, ZCCHC7, ZCCHC8, ZCCHC9, ZCRB1, ZDHHC14, ZEB2, ZFAND1, ZFAND4, ZFC3H1, ZFHX3, ZFP36L1, ZFP42, ZFP57, ZFP64, ZFP69, ZFPM2, ZFR, ZFR2, ZFYVE28, ZIC1,
ZIC2, ZIC4, ZIC5, ZMAT5, ZMYND8, ZNF12, ZNF142, ZNF143, ZNF182, ZNF202, ZNF205, ZNF219, ZNF296, ZNF367, ZNF382, ZNF385A, ZNF428, ZNF436, ZNF467, ZNF496, ZNF518A, ZNF593, ZNF608, ZNF704, ZNF710,
ZNF717, ZNF750, ZSCAN10, ZSCAN2, ZSWIM1
